Organism: Caenorhabditis elegans
Source: WormBase development annotations

Genes expressed at this stage: WBPaper00040986 (72):
- madf-10 (MADF domain-containing protein)
- pal-1 (Homeobox protein pal-1)
- ceh-32 (Homeobox protein ceh-32)
- myrf-2 (Myelin regulatory factor homolog 2, N-terminal)
- cnd-1 (Neurogenic differentiation factor 1)
- tlp-1 (Zinc finger protein tlp-1)
- swsn-7 (ARID domain-containing protein;SWI/SNF chromatin remodeling complex subunit swsn-7)
- attf-4 (AT hook-containing protein attf-4)
- ges-1 (Gut esterase 1)
- tbx-11 (Putative T-box protein 11)
- ceh-21 (Homeobox protein ceh-21)
- moe-3 (CCCH-type zinc finger protein moe-3)
- ceh-43 (Homeobox domain-containing protein;Homeobox protein ceh-43)
- ttx-3 (LIM/homeobox protein ttx-3)
- egl-5 (Homeobox protein egl-5)
- vab-7 (Homeobox protein vab-7)
- sma-9 (Transcription factor sma-9)
- mab-5 (Homeobox protein mab-5)
- C50F7.5 (Basic proline-rich protein)
- ceh-16 (Homeobox protein engrailed-like ceh-16)
- eor-1 (C2H2-type domain-containing protein;Zinc finger protein)
- ceh-41 (Homeobox domain-containing protein)
- mnm-2 (Zinc finger protein mnm-2)
- zip-8 (bZIP transcription factor 8)
- lsy-27 (Zinc finger protein lsy-27)
- sup-37 (C2H2-type domain-containing protein)
- nhr-25 (Nuclear hormone receptor family member nhr-25)
- elt-1 (GATA-type domain-containing protein;Transcription factor elt-1)
- gadr-1 (pseudo)
- nhr-49 (NR LBD domain-containing protein;Nuclear hormone receptor family member nhr-49)
- R144.3 (C2H2-type domain-containing protein)
- egl-27 (Egg-laying defective protein 27;GATA-type domain-containing protein)
- lin-39 (Homeobox protein lin-39)
- rbm-26 (C3H1-type domain-containing protein;RRM domain-containing protein)
- lin-11 (Protein lin-11)
- nfyb-1 (Nuclear transcription factor Y subunit nfyb-1)
- pros-1 (Homeobox protein prospero homolog 1)
- ceh-36 (Homeobox protein ceh-36)
- C25D7.10 (TPT domain-containing protein)
- ama-1 (DNA-directed RNA polymerase II subunit RPB1)
- nhr-69 (Nuclear hormone receptor family member nhr-69)
- sdz-28 (BTB domain-containing protein)
- eef-1A.1 (Elongation factor 1-alpha)
- mir-57 (ncRNA)
- alr-1 (Homeobox ARX homolog alr-1)
- pha-4 (Defective pharyngeal development protein 4)
- cdc-5L (Cell division cycle 5-like protein)
- lin-26 (Transcription factor lin-26)
- B0310.2 (C2H2-type domain-containing protein;Putative zinc finger protein B0310.2)
- F16B12.6 (DUF7747 domain-containing protein)
- tps-2 (Alpha,alpha-trehalose-phosphate synthase;Trehalose-6-phosphate phosphatase C-terminal domain-containing protein)
- pbrm-1 (Bromo domain-containing protein;HMG box domain-containing protein)
- dsl-1 (Delta-like protein dsl-1)
- nhr-171 (Nuclear receptor domain-containing protein)
- fkh-4 (Forkhead box protein fkh-4)
- nhr-68 (NR LBD domain-containing protein;Nuclear hormone receptor family member nhr-68)
- saeg-2 (Suppressor of activated egl-4 protein 2)
- dhhc-10 (Palmitoyltransferase)
- glp-1 (glp-1/Notch intracellular domain)
- F21D5.9 (C2H2-type domain-containing protein)
- elt-6 (Transcription factor elt-6)
- nhr-23 (Nuclear hormone receptor family member nhr-23)
- die-1 (C2H2-type domain-containing protein)
- pgp-3 (Multidrug resistance protein pgp-3)
- T22C8.3 (C2H2-type domain-containing protein)
- rad-54.L2 (Helicase ARIP4;Helicase ATP-binding domain-containing protein)
- unc-130 (Forkhead box protein unc-130)
- dpy-31 (Zinc metalloproteinase dpy-31)
- tbx-9 (T-box transcription factor tbx-9)
- cep-1 (Transcription factor cep-1)
- lin-32 (Protein lin-32)
- tbx-8 (T-box transcription factor tbx-8)

Life stage: 300 min post first-cleavage Ce
The time period encompassing the 300th minute post first cleavage at 20 Centigrade with respect to Sulston's lineage tree.
Identifier: WBls:0000411
Parent terms: is a occurrent; is a C. elegans life stage occurring during enclosing embryo; part of enclosing embryo Ce
